Organism: Danio rerio
Source: FishEnrichr library GO Biological Process GeneRIF
Set type: genes linked to the term through PubMed papers that mention both

Genes (11):
- nr4a2b (nuclear receptor subfamily 4, group A, member 2b)
- dre-mir-212 (microRNA 212)
- dre-mir-132-2 (microRNA 132-2)
- cyp2aa9 (cytochrome P450, family 2, subfamily AA, polypeptide 9)
- 100885852
- rab5aa (RAB5A, member RAS oncogene family, a)
- ptger3 (prostaglandin E receptor 3 (subtype EP3))
- dre-mir-132-1 (microRNA 132-1)
- oprm1 (opioid receptor, mu 1)
- nr4a3 (nuclear receptor subfamily 4, group A, member 3)
- igf3 (insulin-like growth factor 3)

Gene list: protein kinase A signaling (GO:0010737)
